Organism: Rattus norvegicus
Source: Gene Ontology annotations
Aspect: biological process
Evidence codes: IBA biological aspect of ancestor; IEA electronic annotation; ISO sequence orthology; ISS sequence or structural similarity

Genes annotated directly (6):
- Rbm14 (RNA binding motif protein 14): involved in, ISO
- Saxo6 (stabilizer of axonemal microtubules 6): involved in, IEA; ISS; ISO
- Kat2b (lysine acetyltransferase 2B): involved in, IEA; ISO
- Kat2a (lysine acetyltransferase 2A): involved in, IEA; ISO
- Cdk5rap2 (CDK5 regulatory subunit associated protein 2): involved in, ISS; IBA; IEA; ISO
- Trim37 (tripartite motif-containing 37): involved in, ISO

GO term: negative regulation of centriole replication
Any process that stops, prevents, or reduces the frequency, rate or extent of centriole replication.
Identifier: GO:0046600
Synonyms: down regulation of centriole replication; down-regulation of centriole replication; downregulation of centriole replication
Parent terms: is a negative regulation of centrosome duplication; is a regulation of centriole replication; is a negative regulation of organelle assembly
Regulates: negatively regulates centriole replication
